# Anaplastic ependymoma

Organism: Homo sapiens
Source: Enrichr library Rare Diseases GeneRIF Gene Lists
Set type: genes associated with a disease
Resource: https://www.ncbi.nlm.nih.gov/gene/about-generif

Genes (114):
ABCB1, ALK, AMH, ANXA1, APC, AQP1, AQP4, AURKB, BEX1, BIRC5, CA9, CBY1, CCND1, CD151, CD99, CDK6, CDKN1A, CDKN2A, CTNNB1, DCX, DNAJC15, DUT, EGFR, EPB41, EPB41L3,
EPHB2, ERBB2, ERBB3, ERCC5, EZH2, FGFR1, FGFR3, FOXJ1, GFAP, GSTM1, GSTP1, GSTT1, H3C14, HOTAIR, IDH1, IL6, INHBB, KIT, LAMA2, LDOC1, LRIG3, MDM2, MEN1, MGMT, MIF,
MIR10B, MIR124-3, MIR15A, MIR21, MIR218-1, MIR24-1, MTHFR, MTR, MUC1, MVP, NES, NF2, NFE2L2, NGFR, NHERF1, NUCLEOLIN, OLIG2, PALB2, PARK7, PAX6, PBXIP1, PDCD4, PDE4A, PDGFRA, PEG3,
PTEN, PTGS2, RB1, RBFOX3, RECK, RELA, RTN4, RUNX1, S1PR3, SEC61G, SHC3, SLC19A1, SMARCB1, SNCA, SNCB, SNCG, SOX10, SOX4, SOX6, SOX9, SSTR2, STAT3, TERT, TET1, TIMP3,
TNR, TP53, TP53INP1, TP73, TPR, TRPS1, TSC1, TSC2, TYMS, UBE4B, UQCR10, VEGFA, ZEB1, ZFTA
